Pathway: docetaxel pharmacodynamics pathway
Species: Homo sapiens
Database: Rat Genome Database Pathway Ontology annotations
Description: The pathway of docetaxel-target interaction and of the biochemical or physiological responses to drug. Docetaxel  is used as a chemotherapeutic agent for the treatment of various cancers. Genetic variations can cause differences in the response of the organism to the drug.
Identifier: PW:0001770
Parent terms: is a docetaxel drug pathway
Evidence codes: EXP inferred from experiment

Genes annotated directly: EXP from SMPDB (7):
TUBB1 ABCG2 SLCO1B3 TUBA1B ABCC2 ABCC1 ABCB1
